beta2-adrenergic receptor activity (GO:0004941)
Rattus norvegicus, miEAA, GO Annotations indirect mature

microRNAs (1):
- rno-miR-30e-5p
